Organism: Homo sapiens
Source: Harmonizome dataset Allen Brain Atlas Prenatal Human Brain Tissue Gene Expression Profiles
Set type: tissue
Association: gene-tissue associations by differential expression of gene across tissues
Measurement: gene expression by microarray

High expression (1225):
PLD2, KLHDC7A, EPN1, ALG2, SETD5, UNG, ECT2, HMGA2, GIN1, DPY19L1, PLAGL1, CDK1, RFFL, HAUS1, TOMM5, RAD51AP1, PSMA8, ADH4, UBA2, MAD2L1, SNRPEP4, PACSIN3, MAGEA9, SPATA22, SIVA1,
KRTAP19-4, FANCC, BAZ1A, SKA2, NUDT21, DEPDC1, SMURF2, DEPDC1B, MIR924HG, GPR15, SNRPG, CENPE, DEFB128, SAT1, GNA15, SDCBP, SRSF7, PPP6R3, GP5, RUMY4, TRIM59, HJURP, NEK2, C7orf33, TMSB15B,
CHRNA5, GNRHR2, HAUS6, CENPU, NKG7, CTNND1, ZNF560, PRIMPOL, LRRC8C, ANTXR2, HELLS, RPS3A, EEA1, NOC3L, METAP1D, KNSTRN, COMMD10, TRIM43, PARPBP, ABCB4, MAGOHB, SMAD5, H1-5, TTK, PSEN1,
ADH5, TANK, UBE2T, RTKN2, FOXN4, GPR31, HMGB3P30, TARS3, GP6, SNRPE, SACK1D, TEX9, CHCHD3, INSM1, LOC286359, MRPL42, CCNA2, DENND11, THAP10, KIF18A, MRPL50, SNHG5, CCNE2, MRGBP, SLC5A4,
CYB5R4, SLC1A2, TMSB15A, CENPI, ZNF367, NUF2, WARS2, MRPL47, ZWINT, RPL39L, CENPH, SMIM15, SARNP, RCOR3, HES6, GMFB, SRSF2, BUB1, LCNL1, TFAMP1, RPL22L1, RPL30, MSH6, CETN3, C1orf210,
ASPH, TRIP13, ODF4, POC1A, PCNA, PIMREG, ZIK1, ERI1, VIRMA, PHF5A, FYCO1, ZNF7, PPP1R17, HAUS3, PGAP1, WDFY2, SLC39A5, ZC3H11A, PANX1, NUP54, AGR3, BCL2L14, E2F2, CENPF, NUP35,
CCAR1, STK17A, MIS18BP1, BUB1B, LTN1, ARL6IP6, EXOSC3, NFYB, SIAH1, ACSM3, WDHD1, MND1, PBK, ZNF266, ABCC4, KPNA2, BTN2A3P, FIGNL1, LY6G6D, APOBEC3C, SKA3, CEP70, KIF11, IGFBPL1, RPL39,
PRPF40A, MARCHF7, POLE2, MCM10, RPRD2, AURKA, ATAD2, PTPRZ1, SYCP3, UBR7, DTWD1, RSL24D1, KIF20B, FCGBP, OARD1, ZSCAN12P1, TRA2B, ATAD5, LSM5, LINC01551, RELL1, CENPQ, CDKN3, ENY2, CKAP2L,
GPR63, TTC32, SKA1, CPSF6, FBXO5, TDP2, DBF4, SALL3, POGLUT3, ITGAV, CENPK, GNAI3, KNTC1, SLC33A1, MPHOSPH9, GTF3C3, NCAPH, TEDC2, H2AZ2, RSL24D1P11, MYO6, GRTP1, PRPF39, RPF1, SMC4,
CEP55, DUBR, ANP32E, MAGEA5P, SERINC2, C5orf34, DDIAS, ASPM, HNRNPA3, FBXL3, NEUROG2, LTBP3, ST13P2, PTPN12, H2AC4, DCLRE1A, LRR1, SMC2, DNA2, RRM2, MELK, TOP2A, RAD1, SLC38A2, DEPDC7,
FBN2, TIPIN, CCNB1, TMPO, FANCM, EIF3M, SHCBP1, SCT, URB2, HDAC8, ZNF799, ITCH, USP1, PHLPP1, BRD7P3, NCAPD3, KRIT1, MRPS14, PHIP, TIMM10B, SEPHS1P4, UNC5D, SPIN4, SRSF1, PIGG,
CHAF1B, GSAP, DAZ1, H3C8, SSX2IP, NUSAP1, NDC80, NSMCE2, TPRKB, TMA16, SF3B6, DMRTA1, USO1, DTL, CUL4B, CDCA2, OR1D5, MSANTD4, RYK, OPN3, THAP12, PI4K2B, SUGCT, UBE2S, TMX1,
MMS22L, SUZ12, PCLAF, PLAG1, MTRF1, NME4, RPS7, VHL, DDX60, HADH, NMD3, ZNF620, ZNF525, LAMA5, RNASEH2B, CKS1BP6, HSPA14, JRK, FPGT, CKS1B, SLCO4C1, TGIF2, HNRNPC, ANAPC10, GCG,
MYT1, PRKY, ARID4B, FANCI, TRMT11, CHMP3, CHEK1, HAT1, UHRF1, GRAP, ZBTB1, IGF2BP3, G2E3, NCAPG, TIAL1, PCDHB5, MYBL2, SORBS1, AKT2, DRC8, OR51S1, NEMP2, DENND1B, MRPL13, HMGB3P1,
ESCO2, USP16, GUCY1B2, HBP1, PPIL3, EXOSC8, CNTLN, TEX30, DLGAP5, GAS1, CEP44, ING1, SETD7, WIPF3, ERCC6L, CENPA, TMEM237, CLMB, ARHGAP11A, MFN1, SNORD14E, DEDD, CIAO2A, QSER1, PROSER3,
MDFI, CEP192, NIFK, RBBP8, CNOT6, KIF15, DSC3, CDC45, POLQ, LINC02901, RIF1, LOC440292, MANEA, WTAP, STAG1, ST13P18, LOC727803, SLC25A24, SCAF8, NRG1, LOC649330, MAT2B, PTK7, STIL, DLL1,
CKS2, ZNF318, GABPB1, METTL14, GPSM2, SREK1, CCNG1, GLYCTK, ST13P1, THBS1, RAB3GAP2, BIRC5, LRCOL1, MASTL, EEF1DP3, CCDC18, RPS6KB1, CDCA8, MPDU1, KIF27, RAD54B, SAAL1, MTFR2, ZNF718, SOCS4,
TMEM267, SUV39H1, TUBGCP3, RPA3, MAST4, SCD, ITPRID1, SUV39H2, QSOX2, TICRR, FGFR4, PLK1, ARHGAP11B, UTP15, TRIM24, MTMR12, MTDH, ORC6, SLC1A5, PTX3, TEAD2, PHLDA1, KRTAP4-3, HMGB3P6, RBM15,
RBM39, PCMTD2, ZNF197, EML3, NCBP1, HMGB2, MCM6, HNRNPA1P12, NEUROD4, LBR, SEL1L3, RFC4, NUP155, GMNN, CCNB2, TIFA, GTF2IP1, SEPHS1, SLC71A2, PROX2, SEPTIN10, UBE2D3, C19orf48P, LOC389831, CDC25C,
C18orf54, CCDC138, RPL13AP5, TTPA, SLK, ZNF230, SPC25, FDXACB1, NASP, ZDHHC15, CUTC, BMPR1A, MRPL11, SMC3, WDFY3-AS2, PAQR8, SLCO1C1, SMNDC1, ZNF33A, LOC399815, ITPRIPL1, SYNCRIP, CASP8AP2, E2F8, TFB2M,
ZNF37A, HAUS8, CINP, HNRNPR, TMTC4, GMCL1, TYMS, GSTM5, PRIM1, ROBO2, KIF20A, GPN3, TCP11L1, FAM111B, INO80C, FANCG, SEC22A, NCAPG2, PHF20L1, CDC6, RPL35, GTSE1, AIDA, FAM76B, ZNF443,
HMGB3P27, PKD1P1, ARHGAP19, MYO3A, FAM111A, ASF1B, DTYMK, RAB12, ALG13, PUS7, RANBP1, CHCHD7, ZMPSTE24, PIF1, PCBD2, FAM91A1, REN, LOC389842, MRPS30, FAM221A, EIF2AK3, HSD17B11, FRMD6, IKZF5, MSH2,
RNA28S5, SGO1, H2BC11, ZSCAN10, HNRNPA1P35, INTS6L, RFWD3, MCHR2-AS1, ZNF83, YIPF6, HMMR, H2AZ1, FABP5P3, ZNF660, ELAVL1, HBS1L, KYAT3, GXYLT1, POLI, UBE2CP4, DDX11, GKN2, HMGN3, THOC6, LOC100288788,
SUDS3, NUDCD2, TMEM167A, ZNF578, PPP1CC, TMEM68, POLA1, TNFSF14, KLHL27, E2F6, CHD1, ATF7, LIPT2, DPY19L4, SP3, MGC72080, SLC16A9, DHRS4L1, CDK6, CBR3, ZNF614, DHFR, NKX3-2, GINS2, TWSG1,
CBX3, PAICS, UBE2C, FRG1BP, GCFC2, SPAG5, C9orf72, XPO7, EEF1D, CCND2, FABP5, CDC23, BLM, MMADHC, HYMAI, ACTR6, H2BC21, CTR9, HAUS7, MIB1, ZMYM6, SLC35F5, GOLGA7, AAK1, NDUFA6,
CYYR1, ANGPTL1, BRIP1, UBAC2, RACGAP1, OR2AK2, DTX3L, BMI1, SYPL1, NDE1, BORA, RAB3GAP1, LOC653653, GK5, RFC3, CDT1, FOLH1, SRP9, HOXC12, KIF23, RAD54L, SLC12A2, LEPROTL1, SMC6, MCM8,
TRIM21, LIMD1, KIF2C, LOC284441, GGCT, ANLN, LIFR, PAIP1, BRD7, IZUMO2, ZNF345, CTBP2P4, PHF19, HMGN2P46, MRPL54, HSPA4, LOC100129492, EXOSC9, TCIM, SUMF1, PLP2, DSCC1, UBXN4, RAD21, HNRNPA3P1,
SMARCA5, EME1, H3C2, MYO10, POFUT1, CENPW, ZNF140, HSPA13, DDX55, HMGB1, TMEM161A, TMEM18, OR51I2, HNMT, TP53BP2, NAP1L1, CDCA4, LOC729603, ZMYM1, MZT1, LINC01312, LMX1A, RMI2, RPE, LYSET,
TULP3, TMEM132B, PTTG2, AURKB, ANAPC15, C3orf38, WDR62, NEK3, SACM1L, SNX13, TIMM8B, ADK, CDCA7, NEDD4, XRCC4, TROAP, CRBN, CTDSPL2, PLS1, NUDT12, UCP2, MKI67, FUNDC1, PRR11, SPRED1,
CPNE3, RSBN1, CCT6A2P, ZNF286A, BUB3, SNRPD1, ZNF577, ELAPOR1, AGPAT5, PCBP2, IQGAP3, RBPJ, BRIX1, XPOT, CCDC77, MRPL51, FBXO24, CKAP2, SZRD1, MNX1, CNIH4, GDAP2, ANKRD53, CDC25B, ORC2,
STOM, TMPRSS5, CD59, H3C7, OIP5, CELSR1, DPM1, SPDL1, CNOT8, TMEM97, PSMA4, NIF3L1, ZCCHC9, LOC643387, PTTG3P, TPT1P9, LRP8, LINC01089, PKN2, TWNK, CREB1, CEP83, TPX2, OR8B2, UPP2,
SLC6A5, TRMT5, ITGB5, NUP107, CCNT2, H2AC11, VEGFA, MEGF10, MLLT10, PRDM8, SNAPC1, TMEM33, SPC24, AKT1S1, CENPC, FCRL5, PPP2R5C, MRPL19, HOPX, HNRNPLL, CDC20, NPM1P39, SMUG1, LOC126170, MOXD1,
CEP76, PRELID3B, HNRNPA1P60, TLK2, AK3, DMRTA2, SLC43A3, HNRNPH3, LINC01560, HIRIP3, THAP9, BTG3, NEIL3, KIFBP, PITPNC1, USP3, PAG1, TYMSOS, BCCIP, MRPL33, CDCA3, HNRNPA1, LINC01249, SLC13A3, CDKN2C,
VRK1, TEFM, CREBZF, FAS, OR7C2, GPR146, RPL13AP6, TATDN1, CCDC50, CDON, PRKD3, ZNF585B, FOXN2, E2F1, MIR9-1HG, HNRNPA1L2, UBR5, PPWD1, TMEM168, LEMD1, WASHC2A, SSBP1, CENPL, GTF2H2B, ITGB3BP,
NEDD1, ATP5PF, SINHCAF, SGO2, LOC644422, ALG14, CCT6A, PTTG1, MAPT-AS1, COPB1, TAF1A, LSM3, CENPN, H4C6, MYCBP, PNN, ORC1, HSD17B8, KCNRG, BLTP3B, TIMM8A, TRDMT1, CCNL1, HMGB1P16, HNRNPCL1,
FLJ12825, RAB8B, CCDC71, LIN9, MAPK8IP3, ETAA1, EXOC5, PDCD10, GINS3, ERI2, CDK2AP1, WDFY3, BICC1, BRCA2, NDUFAF6, ZNF442, NHLH1, EXO1, GEMIN2, HNRNPA1P33, STAT1, IFT80, PTGES3, LMNB1, SELENOP,
DCBLD2, ZNF217, CLSPN, MEX3B, ZZZ3, LTBP1, SENP7, H2AC16, ACADM, JKAMP, CKLF, CDK2, POLR2D, CTNNAL1, SOX11, E2F5, GNPDA2, BBS10, RAD52, MAPK1IP1L, WDR53, ZNF410, CNTRL, ST13P4, ST13,
RLIMP3, TOR1AIP2, KLF3, TK1, DNAJC9, ZNF511, PRDX1, FAIM, TACC3, TAF8, CARHSP1, NLRP11, RPA2, CMAHP, LOC730101, ABTB1, CEP43, BLOC1S5, MSH3, KIFC1, KCTD6, TET1, HMGB3P24, PRKX, PROSER2,
GCA, KDM6A, SNX5, HMGN5, AMMECR1, PIGS, TEX26, CHEK2, CAPG, RPL21, TP53RK, LOC440181, CNKSR3, DCAF13, MPLKIP, TRAIP, ARPP19, PRTFDC1, ITGA2, FEN1, BAZ2B, H3C10, NECAP2, C5, TSN,
H4C13, HMGN2P15, RRM1, KBTBD2, MYD88, EZR, CNR1, RTRAF, CPA3, RPL26, MYB, ZNF257, ADGRA3, KIAA1586, INTU, TNFRSF25, FOXG1, ZSCAN20, PCNP, ALG8, MAT2A, GNG5, OSER1, QNG1, ARHGEF39,
ZNF253, COL4A6, NR1H3, CEP57L1, ACP1, PHTF1, H3P6, YIPF4, CREM, TFRC, APPL2, RPRD1B, PGRMC2, LOC254028, OR11H6, SOX21, FANCF, SCML1, NOTCH1, RNF6, SFRP1, RPL13AP3, IKBKE, GALNT4, CALCOCO2,
CHRDL1, PDCL, RPAP2, IKBKB, SHROOM3, RALGAPA2, THSD1, HMGB1P1, PPP4R2, C8orf88, SAP30, NOTCH2NLA, TP53, PLIN2, CORO1C, OR7E5P, SLC26A7, OR10V1, GLI1, POLH, NOAZFP, E2F7, WDR5, FRG1, CEP72,
FAM199X, TMF1, DCLRE1B, NKAIN3, RPS20, H3C4, GAB1, PRR5L, NUP62, MRPL39, MAPKAPK3, MCCD1, FIRRM, TKTL1, LRTM3, EPC2, IQGAP1, DERL3, ABHD3, ATP6V0A2, TIMELESS, ZNF451, PSRC1, SHMT2, PCDHB2,
USP8, SPATA31F3, LDLRAP1, NSMCE4A, TDO2, CCDC152, TMEM245, MGC70870, RAD51C, ELP5, BRCA1, SLC2A10, FANCD2, STAG2, GLO1, CENPM, PTGR3, AP3B1, PIBF1, TCERG1, PLK4, RCN2, MKS1, ATP6V1G3, LOC284926,
H2AC17, MARCKS, HNRNPDL, SMC1A, OR1D4, BKGD, PENK, PRC1, PCGF6, ZNF439, CLEC4D, CDC7, ASAP1-IT1, ASF1A, CLNS1A, PHF21B, LSM8, CMC1, PWWP2A, KRCC1, MCM2, CAND1, PKMYT1, USP41P, NUP205,
PPP1CB, C18orf32, HASPIN, CDV3, JAM2, CCDC192, ZBTB10, EOMES, LAMTOR3, ADNP2, ATF7IP, CCNG2, CHCHD2P6, OTOS, MOV10, SEMA3C, H2BC18, PLEKHG4, ZMYM2, ARHGAP21, CIP2A, ALG10, MACROH2A1, RDM1, ARHGEF5,
SLC4A8, VBP1, AK2, PLEKHG5, GLYATL1P2, CHRAC1, HOXC5, UBXN2A, ZGRF1, PPAT, BTF3L4, ESPL1, ANKRD2, PLA2G3, PREX1, KIF14, TRIOBP, ZCWPW2, ITGAE, DHX40, FGF14-AS2, ZNF189, PRDX4, FGGY, SKIDA1,
DCUN1D5, FEM1C, DSN1, LOC100287704, COA5, DDAH2, SOAT1, EFNB1, SNX12, MYBL1, KIF22, HMGB3P22, SRRM1, DCANP1, RCC2, LGALS3, MVB12A, MID1IP1, SRSF6, ZRANB1, HEMK2, RHOXF1, SRBD1, SULT1C4, KLHL7,
CTDSP2, TLR3, LRRCC1, RPL23, NIPSNAP2, TOP1MT, CCER2, PSMA2, COL9A3, NAE1, CRIPT, RAD51, SPATA42, TMEM98, GINS4, ABT1, C16orf78, TARDBP, SUN2, WDR27, MCM5, GLI2, H1-3, CHEK2P2, DIAPH3

Low expression (382):
LOC440934, ARLN, LINC00307, PLPP7, TGFB2, RPH3A, CYP21A2, NRG3, C2CD2, FBXL22, VIPR1, LOC653513, SLITRK1, LOC400684, MEF2A, TNFAIP2, KIRREL3, PARP8, WLS, LOC100133920, LRFN5, CEP19, DUSP28, ROPN1L, ABLIM1,
GSTM3, CPNE8, LOC400590, CHADL, BIN1, ADAMTS10, PPM1M, CD8B, RABL2B, CACNA1C, SUSD4, PTPRT, MICAL3, DNASE1, MEG3, SULF2, ALCAM, FBXO44, HSPA12A, WTIP, MTHFD1L, METTL2B, DUSP5, TMCC1, KRTAP5-5,
DIS3L, VMAC, MGAT4A, RPP25, LOC642852, DSTYK, CFD, MYCBP2, KNDC1, UNKL, CRACR2A, MGC45800, UPP1, PRR29, RIMS2, TMCC3, FGF12, EFNA5, PRSS3, CAMK1G, MROH3P, SLC46A1, SLC4A3, FCRLB, IGKV1D-8,
FRAT2, ZNF556, CHRND, TRIM68, CSMD3, CLIP4, PLCB2, SGCD, PDE1B, CNTNAP4, PLA2G4C, LOC644189, STRADB, NBL1, ALOX12P2, SPMAP2, ATP6V1A, CCDC39, CHP2, FBXO9, PLA2G4F, IL15, HCN1, KCNA5, GOLGA3,
AADACL3, LOC100131471, DIPK1A, MAP4K2, ATP5IF1, NRXN3, DRD5, BEX5, ADCY6, SLC20A2, CDKL1, BBS5, LRRC73, SHANK3, CNTNAP5, TMEM229A, MFSD12, SLC5A12, GOLGA2, TLCD4, LZTS3, UBE2Z, INPP4B, NME7, TNFSF18,
RABL2A, AFTPH, TMEM176A, SLC9A5, FGF14, PDE4DIP, PRKCB, LRATD1, TRIM71, ATG9B, STATH, GAS7, RCAN2, SOWAHA, KCNC2, HLA-DRB5, PLA2G4E, OR1F1, CADM3, ERN2, GREM2, CX3CL1, KCNC4, IFT22, PRICKLE2,
BACE1, HMGCS2, RAB22A, TRPV1, LGALS13, TRIM52, CDK20, PHPT1, GABRA2, ATG9A, CCDC166, NECTIN3, MAP7, RADIL, KIAA0087, CD8A, MLLT1, CDKL2, CFAP184, COX6A1, RASGEF1A, TAAR6, BLOC1S3, TMEM229B, LOC100287869,
EFHC1, ENTREP2, LMLN, SELENOM, LRRC56, DACT3, BFSP1, SLC32A1, TMEM207, PCOLCE2, POLDIP2, HS3ST5, KCNS1, F7, TMEM150C, IFFO2, CYB561, SMIM11, TCHH, KRT74, NINJ2, MYADM, ZPLD1, FRRS1L, FAM135B,
OR5I1, TENM2, RASAL2, TRH, SGSM1, STK32B, CAGE1, VGF, PSD, EVX2, SLC29A3, ABCA17P, GRHL3, HOXA6, NTRK2, CLSTN1, GPLD1, PEBP1, NRG2, ABLIM3, TBC1D13, NRAP, PYY2, PFKP, IGHG4,
COLGALT2, ATN1, CREG1, SPTBN1, TBC1D9, DESI1, ACOT4, SNHG20, TOM1L2, FGF7, DYNLL1, WDR7, NDUFB9, NT5E, CYP4A11, CCL20, GABRA3, PCDH19, ZNF295-AS1, ZNF385D, HDHD3, PCDHA5, CRY2, ACOT6, MSMB,
CELF4, LINC01140, POMT1, THBS3, CDKN1C, VWC2, RYR1, PSMD1, UGT2B15, LSAMP, DKFZp434L192, WNT9A, CDRT15P3, CLSTN2, FAAP100, FAM120A2P, LINC00671, LUZP2, NAV3, VDAC1, RIMS3, EFEMP1, ZCCHC12, PSCA, SCFD1,
BBS12, C20orf202, ETS2, TSPEAR-AS2, ST20, PCDHA1, VSNL1, KCTD12, NCDN, RAB24, PCSK2, KRT79, KCNIP4, MOV10L1, MARK4, TMEM200A, TP53AIP1, CHRM5, NPVF, RERG, SCG2, UNC80, PPM1H, CFAP92, CYP2E1,
CENPBD2P, SYNPO2, PNMA5, AKAP6, SMKR1, CEP164, HID1, CAPN1, NEBL, EID2B, MROH2A, CSMD1, ATXN2, IGFBP3, PHLDA2, LRRC61, ACTN2, IGFBP5, ATMIN, FAM169A, LAMB3, VSTM2A, ST3GAL5, KIF3B, FBXO2,
ERICH3, SAMD5, CCDC122, ZBTB38, FBXO31, DPPA3P2, LINC01346, PRNP, IFNL1, TSPAN16, IBTK, SLC27A2, CDH10, CCDC136, WNT4, ERBB4, LGI1, ATXN1, TRIM8, HLA-DRB4, EGR1, ASTN2, VASN, COA8, TBC1D9B,
FAR2, ADGRG3, PI4K2A, LRFN3, CUL9, ORAI2, SPRYD3, MAL2, POLR2F, TCERG1L, ZNF789, TPPP3, ARRDC2, ESR2, KCNC3, ACKR3, COL23A1, CAMLG, SH3GLB1, RSPH4A, RAB43, ABCA3, EPHA1, STEAP1, AMPH,
TMEM266, SLC19A4P, GARNL3, FUCA1, ITGA3, FAM43A, ANKRD54

Gene set: outer SZ in dorsomedial extrastriate cortex
